Gene set: Alpha-2 deficient collagen disease
Species: Homo sapiens
Database: Enrichr library Rare Diseases AutoRIF Gene Lists
Set type: genes associated with a disease
Resource: https://amp.pharm.mssm.edu/geneshot/

Genes (38):
- SQSTM1 (sequestosome 1)
- CXCR2 (C-X-C motif chemokine receptor 2)
- ATG9B (autophagy related 9B)
- MSC (musculin)
- REL (REL proto-oncogene, NF-kB subunit)
- ATG3 (autophagy related 3)
- IL13 (interleukin 13)
- TGFBR2 (transforming growth factor beta receptor 2)
- LAMA2 (laminin subunit alpha 2)
- COL1A2 (collagen type I alpha 2 chain)
- IFNG (interferon gamma)
- CCL3 (C-C motif chemokine ligand 3)
- CXCL1 (C-X-C motif chemokine ligand 1)
- RELA (RELA proto-oncogene, NF-kB subunit)
- CAV1 (caveolin 1)
- AHSG (alpha 2-HS glycoprotein)
- PNPLA2 (patatin like domain 2, triacylglycerol lipase)
- BAX (BCL2 associated X, apoptosis regulator)
- ANG (angiogenin)
- RUNX1 (RUNX family transcription factor 1)
- CCL4 (C-C motif chemokine ligand 4)
- TGFB1 (transforming growth factor beta 1)
- RUNX2 (RUNX family transcription factor 2)
- IL12B (interleukin 12B)
- ATG7 (autophagy related 7)
- CDKN1A (cyclin dependent kinase inhibitor 1A)
- MAP1LC3B (microtubule associated protein 1 light chain 3 beta)
- MYC (MYC proto-oncogene, bHLH transcription factor)
- BCL2 (BCL2 apoptosis regulator)
- TNF (tumor necrosis factor)
- ATG5 (autophagy related 5)
- COL16A1 (collagen type XVI alpha 1 chain)
- CASP3 (caspase 3)
- DRAM2 (DNA damage regulated autophagy modulator 2)
- ADRA2A (adrenoceptor alpha 2A)
- ATG4B (autophagy related 4B cysteine peptidase)
- ACTA2 (actin alpha 2, smooth muscle)
- PGF (placental growth factor)
